GO term: methylarsonate reductase activity
Species: Homo sapiens
Database: Gene Ontology annotations
Description: Catalysis of the reaction: 2 glutathione + H+ + methylarsonate = glutathione disulfide + H2O + methylarsonous acid.
Identifier: GO:0050610
Parent terms: is a oxidoreductase activity, acting on phosphorus or arsenic in donors, disulfide as acceptor
Aspect: molecular function
Evidence codes: IEA electronic annotation

Genes annotated directly (2):
- GSTO1 (glutathione S-transferase omega 1): enables, IEA
- GSTO2 (glutathione S-transferase omega 2): enables, IEA
